# KRBOX5 (KRAB domain containing 5)

Organism: Homo sapiens
Source: TransmiR v3, ChIP-seq

Level 1: binding at a predicted promoter (3):
hsa-mir-4793, hsa-mir-12136, hsa-mir-7-3

Level 2: binding at a promoter supported by high-throughput data (1):
- hsa-mir-4485
